GO term: negative regulation of natural killer cell mediated cytotoxicity
Species: Macaca mulatta
Database: Gene Ontology annotations
Description: Any process that stops, prevents, or reduces the rate of natural killer mediated cytotoxicity.
Identifier: GO:0045953
Synonyms: down regulation of natural killer cell mediated cytotoxicity; down-regulation of natural killer cell mediated cytotoxicity; downregulation of natural killer cell mediated cytotoxicity; negative regulation of natural killer cell mediated cell death; negative regulation of natural killer cell mediated cell killing; negative regulation of NK cell mediated cell death
Parent terms: is a negative regulation of leukocyte mediated cytotoxicity; is a negative regulation of natural killer cell mediated immunity; is a regulation of natural killer cell mediated cytotoxicity
Regulates: negatively regulates natural killer cell mediated cytotoxicity
Child terms with annotated genes: negative regulation of natural killer cell mediated cytotoxicity directed against tumor cell target (2); protection from natural killer cell mediated cytotoxicity (2); negative regulation of natural killer cell degranulation (1)
Aspect: biological process
Evidence codes: IBA biological aspect of ancestor; IEA electronic annotation; ISS sequence or structural similarity

Genes annotated directly (3):
- KLRC1 (killer cell lectin like receptor C1): involved in, IBA; ISS
- KLRD1 (killer cell lectin like receptor D1): involved in, IEA; ISS
- LILRB1 (leukocyte immunoglobulin like receptor B1): involved in, ISS

Genes annotated directly: involved in, IEA (11):
- MAMU-E (major histocompatibility complex, class I, E)
- PVR (PVR cell adhesion molecule)
- INPP5D (inositol polyphosphate-5-phosphatase D)
- NECTIN4 (nectin cell adhesion molecule 4)
- TIGIT (T cell immunoreceptor with Ig and ITIM domains)
- CLEC12B (C-type lectin domain family 12 member B)
- NECTIN2 (nectin cell adhesion molecule 2)
- MAMU-F (major histocompatibility complex, class I, F)
- LOC714190 (poliovirus receptor homolog)
- GRB2 (growth factor receptor bound protein 2)
- ARRB2 (arrestin beta 2)

Further genes annotated to more specific terms (3):
TGFB1, HAVCR2, SERPINB9
